FRA10AC1 (Homo sapiens): relations recorded in MSigDB transcription factor motif sets

FRA10AC1 has its expression controlled by EGR1; EGR2; HNF1A; HOXA4; LEF1; NR1H4; NR3C1; PGR; POU2F1; STAT5A; TCF3; VSX1.